# phospholipase C-activating adrenergic receptor signaling pathway

Organism: Gallus gallus
Source: Gene Ontology annotations
Aspect: biological process
Evidence codes: IEA electronic annotation

A phospholipase C-activating receptor G protein-coupled receptor signaling pathway initiated by ligand binding to an adrenergic receptor on the surface of a target cell, and ending with the regulation of a downstream cellular process, e.g. transcription.

Genes annotated directly (1):
- ADRA2A (adrenoceptor alpha 2A): involved in, IEA

Identifier: GO:0071882
Parent terms: is a phospholipase C-activating G protein-coupled receptor signaling pathway; is a adrenergic receptor signaling pathway
